Organism: Homo sapiens
Source: DSigDB
Evidence: PubChem bioassay activity

Targets (2):
- AHR (aryl hydrocarbon receptor): Potency 5.308 uM; AhR Potency (uM) 5.30804 uM
- ESR1 (estrogen receptor 1): ER Potency (uM) 10.5909 uM; Potency 26.6032 uM

Compound: Pranazepide
